Organism: Homo sapiens
Source: miEAA, GO Annotations indirect mature

microRNAs (38):
hsa-miR-4469, hsa-miR-5193, hsa-miR-363-3p, hsa-miR-1237-5p, hsa-miR-433-5p, hsa-miR-6749-3p, hsa-miR-7703, hsa-miR-224-5p, hsa-miR-548t-5p, hsa-miR-4433a-5p, hsa-miR-542-3p, hsa-miR-3614-5p, hsa-miR-4488, hsa-miR-4667-3p, hsa-miR-4726-3p, hsa-miR-4479, hsa-miR-548az-5p, hsa-miR-6500-3p, hsa-miR-4646-3p, hsa-miR-92b-3p, hsa-miR-548n, hsa-miR-6887-3p, hsa-miR-3178, hsa-miR-4313, hsa-miR-4325,
hsa-miR-25-3p, hsa-miR-203a-3p, hsa-miR-6840-3p, hsa-miR-367-3p, hsa-miR-4285, hsa-miR-32-5p, hsa-miR-92a-3p, hsa-miR-4433b-5p, hsa-miR-2277-3p, hsa-miR-6075, hsa-miR-328-5p, hsa-miR-6885-5p, hsa-miR-4697-5p

microRNA set: hypotonic response (GO:0006971)
